# spinal cord arachnoid mater

Organism: Mus musculus
Source: Alliance of Genome Resources curated wild-type expression
Aspect: anatomical structure

Genes expressed here (1):
- Gjb2 (gap junction protein, beta 2): (TS22, knock-in reporter) PMID:14686892

Identifier: EMAPA:17805
Parent terms: part of spinal cord meninges; part of arachnoid mater
